ANAPC16
Homo sapiens, Enrichr library huMAP

Set type: proteins that physically interact with the named protein or belong to its complex
Resource: http://proteincomplexes.org/

Genes (12):
ANAPC1, ANAPC10, ANAPC13, ANAPC15, ANAPC5, ANAPC7, CDC16, CDC20, CDC23, CDC26, CDC27, FZR1
